acireductone dioxygenase [iron(II)-requiring] activity
Macaca mulatta, Gene Ontology annotations

Catalysis of the reaction: 1,2-dihydroxy-5-(methylthio)pent-1-en-3-one + O2 = 4-methylthio-2-oxobutanoate + formate + H+.

Identifier: GO:0010309
Synonyms: 1,2-dihydroxy-3-keto-5-methylthiopentene dioxygenase activity; acireductone dioxygenase (Fe2+-requiring) activity
Parent terms: is a oxidoreductase activity, acting on single donors with incorporation of molecular oxygen, incorporation of two atoms of oxygen
Aspect: molecular function
Evidence codes: IBA biological aspect of ancestor; IEA electronic annotation

Genes annotated directly (1):
- ADI1 (acireductone dioxygenase 1): enables, IBA; IEA
